# TCF7L1 (transcription factor 7 like 1)

Organism: Homo sapiens
Source: ChEA3 tissue library, all tissues
Content: genes co-expressed with the factor in samples of this tissue

Co-expressed genes (300):
VRTN CYP2S1 ZSCAN10 FZD7 SEPHS1 SLC7A3 PHC1 LIN28A HHLA1 LRRN1 USP44 RBPMS2 TERF1 ABHD12B FGFR1 SEMA6A TRIM71 C13orf42 CLDN6 POU5F1 EPHA1 NLGN4X PODXL SALL2 CECR2
L1TD1 JARID2 GPC4 RPL39L CNMD ZFP42 TEAD2 DNMT3B LRRK1 LARP7 POLR3G ARID3B SLC16A1 POU5F1B RCOR2 NASP SOX2 KNOP1 HMGB3 LARGE2 PRDM14 JADE1 CRIPTO RND2 APELA
SNRPF PTMA RP11-240B13.2 NANOG LOC102724560 VASH2 FOXH1 VANGL2 RP11-486M3.3 IGF2BP1 GLI2 ZIC5 RBPMS SFRP1 ERVMER34-1 MFAP2 TENT5B HES3 PHC1P1 ANOS1 IGF2BP3 AASS FOXD3 UGP2 DPPA4
MTA3 CRIPTO3 SNRPD1 CD24 ZIC2 SEM1 GULP1 FBN3 HIP1 SLIRP ALDH7A1 SSB TMEM258 PSIP1 HSPE1 SMO MFGE8 SINHCAF GLB1L3 ANKRD18CP GJC1 FRAS1 ZNF423 MYH10 ZNF826P
CTBP2 RP11-210H10__A.1 CACHD1 GPR176 NR6A1 BEX3 SNRPN SNURF RPL41 MT-ATP8 SMARCC1 PIMREG PLEKHG4B RP4-613B23.5 CLN8 NLN PLA2G3 TMA7 CSRP2 ADAMTS19 MGST1 SOX13 AKIRIN1 CTC-487M23.8 ZNF738
ZNF462 PCDH1 KLHDC7A SALL4 RAB13 SFRP2 RCC2 NDUFS5 TMEM97 MDK AIF1L NXN PIF1 DNMT3A ZNF532 SARNP RP11-701H24.9 PSAT1 GLDC C6orf132 TYRO3 IGDCC3 SNRPG SNRPB2 COX7C
PAWR PCGF2 NOTCH3 EPHX3 CKS1B ADAMTS7 LSM3 SALL1 TDRP CBX2 GYG2 PHGDH CBX1 CKS2 QPRT HELLS NDUFB4 COL26A1 PAICS TRIML2 HNRNPA1 FGFR2 CACNG7 ARHGEF19 FAM222B
CA14 HNRNPD MT-CO2 LRAT PSMB6 NOP10 COXFA4 PLCXD1 KLHL23 LIN28B MSH2 SSBP1 RTRAF FKBP3 RP11-196G11.1 DPY30 WWC2 CYB5R2 RASL11B CBS GINS1 GINS4 RPL21 NPM1 TCF7L2
ZNF589 CARHSP1 BEND3 NINL SALL3 TRIM24 ATP5MF SNRPD2 MAD2L2 UCMA CGNL1 SCGB3A2 MIS18A POU2F1 CNIH4 HNRNPA3P6 ATXN3 SUMO1 GABRB3 TET1 COL9A1 POLR2F SUMO2 SRRM1 ESF1
TRMT112 LDHB FGFBP3 RRAS2 RPL35A POMP MIDN TATDN1 HMGA2 NT5DC2 HOMER1 TCEAL8 MMACHC HAUS1 TUNAR RPL15 XRCC5 TNRC6A NKAIN1 RPS19 LAPTM4B PDHB PALM3 TMEM98 CHEK1
PDE9A FLVCR1 ZBTB8A SNRPE ABCF1 SMPDL3B UBL5 NCALD RP11-977G19.10 AS3MT UQCR10 LYRM4 ENAH GINS2 GEMIN6 TGIF2 SBK1 IGF2BP2 ZIC3 EIF5B CDYL PCLAF FAM124A RPS14 TSPAN6
CRIP3 OAZ2 RBIS SOX12 PARD6G CLSPN IGLON5 NAV2 TMA16 ERG28 LSM6 ADGRL2 RPS27 CHST6 C1orf94 PET100 CRYGEP HMGN3 EXOSC8 ZNF445 POLR1G ZNF793 H2AZ1 GCSH DFFA
